Disease: laryngeal carcinoma
Species: Danio rerio
Database: Alliance of Genome Resources disease annotations
Description: A larynx cancer that has material basis in epithelial cells.
Identifier: DOID:2600
Synonyms: carcinoma of larynx
Parent terms: is a larynx cancer; is a carcinoma
Child terms with annotated genes: laryngeal squamous cell carcinoma (32)
Evidence codes: IEA electronic annotation

Associated genes (12):
- ackr3a (atypical chemokine receptor 3a): marker via orthology, IEA based on ACKR3 (Hsa)
- ackr3b (atypical chemokine receptor 3b): marker via orthology, IEA based on ACKR3 (Hsa)
- cttn (cortactin): marker via orthology, IEA based on CTTN (Hsa)
- cxcr4a (C-X-C motif chemokine receptor 4a): marker via orthology, IEA based on CXCR4 (Hsa)
- cxcr4b (C-X-C motif chemokine receptor 4b): marker via orthology, IEA based on CXCR4 (Hsa)
- kmt2ca (lysine methyltransferase 2Ca): marker via orthology, IEA based on KMT2C (Hsa)
- kmt2cb (lysine methyltransferase 2Cb): marker via orthology, IEA based on KMT2C (Hsa)
- socs1a (suppressor of cytokine signaling 1a): marker via orthology, IEA based on SOCS1 (Hsa)
- socs1b (suppressor of cytokine signaling 1b): marker via orthology, IEA based on SOCS1 (Hsa)
- traf6 (TNF receptor-associated factor 6): marker via orthology, IEA based on TRAF6 (Hsa)
- ubr5 (ubiquitin protein ligase E3 component n-recognin 5): marker via orthology, IEA based on UBR5 (Hsa)
- xrcc1 (X-ray repair complementing 1): implicated via orthology, IEA based on XRCC1 (Hsa)

Further genes annotated to more specific terms (31):
gpx1a, egfra, ptger2b, msh2, cdkn1a, erbb3b, plcg1, zgc:101040, xdh, cat, egfrb, ada, erbb4b, map2k4a, foxl2b, zgc:103601, cdc73, foxl2a, si:rp71-1f1.5, rela, si:dkey-78a14.5, si:dkey-78a14.4, erbb2, mlh1, erbb4a,
gpx1b, si:ch73-383l1.1, ptger2a, map2k4b, mmp2, erbb3a
